Disease: hypertensive nephropathy
Species: Homo sapiens
Database: DisGeNET, all sources
UMLS: C0848548
Class: Disease or Syndrome

Score 0.3 or more (6):
COL4A3, COL4A4, SLC3A1, UMOD, NPHS2, INF2

Score 0.1 to 0.3 (9):
AGT, POSTN, AGTR1, CFL1, COL1A1, HP, PPARA, RAG1, SHC1

Score below 0.1, mostly text-mined (40):
- CHGA (chromogranin A)
- ACE (angiotensin I converting enzyme)
- HNP1 (Hypertensive nephropathy)
- B2M (beta-2-microglobulin)
- FHL2 (four and a half LIM domains 2)
- SMAD3 (SMAD family member 3)
- RAC1 (Rac family small GTPase 1)
- REN (renin)
- ACTN4 (actinin alpha 4)
- ALB (albumin)
- ANGPT2 (angiopoietin 2)
- C3 (complement C3)
- VPS51 (VPS51 subunit of GARP complex)
- CD40 (CD40 molecule)
- KLF6 (KLF transcription factor 6)
- CYP3A4 (cytochrome P450 family 3 subfamily A member 4)
- CYP3A5 (cytochrome P450 family 3 subfamily A member 5)
- CYP4A11 (cytochrome P450 family 4 subfamily A member 11)
- ELAVL2 (ELAV like RNA binding protein 2)
- EPAS1 (endothelial PAS domain protein 1)
- NR4A1 (nuclear receptor subfamily 4 group A member 1)
- SMAD7 (SMAD family member 7)
- NT5E (5'-nucleotidase ecto)
- RARRES2 (retinoic acid receptor responder 2)
- SLC5A2 (solute carrier family 5 member 2)
- TLR4 (toll like receptor 4)
- TNF (tumor necrosis factor)
- VEGFA (vascular endothelial growth factor A)
- APOL1 (apolipoprotein L1)
- BASP1 (brain abundant membrane attached signal protein 1)
- SYNPO (synaptopodin)
- SIRT3 (sirtuin 3)
- BRD4 (bromodomain containing 4)
- HAVCR1 (hepatitis A virus cellular receptor 1)
- KLF15 (KLF transcription factor 15)
- ACE2 (angiotensin converting enzyme 2)
- SMURF2 (SMAD specific E3 ubiquitin protein ligase 2)
- DNER (delta/notch like EGF repeat containing)
- MIR107 (microRNA 107)
- MIR29A (microRNA 29a)
